Organism: Mus musculus
Source: miEAA, miRTarBase mature

microRNAs (2):
mmu-miR-34b-5p, mmu-miR-362-5p

microRNA set: Slc48a1
